Organism: Homo sapiens
Source: Harmonizome dataset DepMap CRISPR Gene Dependency
Set type: cell line
Association: gene-cell line associations by sensitivity of cell line to gene knockdown
Measurement: relative cell proliferation

Genes (344):
GLB1L2, SNX2, SMIM19, IDE, POU2F3, POU2AF2, DLG1, DENND4C, MAN1A1, KLHL7, SLC5A6, GMDS, COMMD10, EYA1, COMMD4, SCYL2, RAB3GAP1, OSBPL11, CMTM6, SPPL3, WASHC4, C10orf88, CLINT1, TMEM164, TBCK,
SLC30A5, CCDC32, LHB, STAM2, COMMD2, AAGAB, CD46, RNF139, COMMD7, SLC35C1, TBC1D14, SPOP, BCL7A, SS18, ARHGEF35, BRD9, VPS35L, FUT4, RAB21, NRXN3, TM9SF3, SOX4, PELI2, USP46, ADIPOR2,
KMT2C, SREBF2, MARCKSL1, ASCL2, GPR107, SNX27, CLIC6, FLVCR1, TRIM49D1, GORASP2, AP1M1, MTERF1, BSDC1, WASHC5, RLF, KBTBD8, TFG, WDR11, ZMYM3, SEC31A, SGMS1, AP1G1, AP1B1, TSPAN13, CNEP1R1,
RAB3GAP2, STEAP3, ZNF674, COMMD3, SMARCD2, SND1, ARMH3, MON2, BICRA, COMMD9, PTRH2, COMMD8, WDR20, ACSL4, L3MBTL3, WASHC3, SEC23B, CCDC22, CR1L, HIGD1A, SMARCC1, PCYT2, KDM3B, PSG1, FAM204A,
SERAC1, POTEC, OR5AC2, RNF11, HSBP1, KGD4, USP30, RNASEH2B, ODAD1, ZNF138, ALAS1, OR10G9, RAB18, DYM, TMEM70, FCHO2, GPBP1L1, GALNT13, DNAJC13, OLFM4, IST1, SSX7, TRAFD1, VAPA, NUFIP2,
STAM, SUSD4, TNFRSF4, ZNF679, SEC24A, TBC1D20, ATAD2, ATF7IP, IL18BP, MTMR9, GNB1, MTF1, SMR3A, CNOT4, GYG1, DCP2, TYW2, ATP2B1, ZNF284, ARHGEF17, RB1CC1, WDR91, BCAP31, DCAF15, RNF31,
EXOC7, TP53TG5, RNASEH1, CELF1, COG5, STEEP1, CACUL1, CEP57, DCPS, GOSR1, VPS36, ELF2, ZNF737, SMARCD1, AGPAT5, IFNL3, EYA2, SMAP1, CSF3R, AKNA, VPS39, ARID1A, KRTCAP3, ATG9A, PSMF1,
B3GALT2, HSP90AB1, ZNF20, MIB1, ATP5MJ, ARHGAP20, ZNF566, SLC20A1, RBM27, COX14, ZNF100, CTSS, WAPL, CIP2A, SQLE, SLC30A9, GPATCH8, CBLL1, MSH2, RAB9A, REXO2, PRAMEF11, MCAT, RNF220, ZDHHC19,
ATPAF2, SIX2, ASPHD1, TMUB1, EFCAB14, USP32, MBD6, SLC33A1, FCHSD2, POTEF, MBTD1, ZNF430, ASPM, OR2B11, MATR3, NAF1, FAM162A, TM9SF4, KPNA2, TMEM115, CAMTA1, KRTAP19-1, RABIF, CHD8, HNF1B,
MRPS17, KRTAP19-4, HACL2, TP53I3, G3BP2, VPS29, NDUFB5, CEP152, GSDMC, GTF3C6, DNAJC18, CSDC2, HSF2, DNAJC19, TMEM242, LY86, RBM33, ATAD3B, ZRANB2, DMBX1, ZMYND8, PPCDC, PSG8, NRBF2, PDE6G,
UPF3B, DUSP12, TSPAN16, ERICH5, CDIN1, PTGR3, PMVK, MRPL30, TMX1, NCOA5, CEP55, DOP1A, GATB, CCDC93, PNRC2, TMEM50B, ATP5PF, MRPL11, CHKA, LCE3C, MRPL2, ZNF91, LRRC37A3, OSBPL9, RBM15,
C6orf136, RFFL, SREBF1, MAP3K7, TMEM41B, CMC1, HIGD2A, PDE12, HNRNPA2B1, AMBRA1, HNRNPA3, SRRD, GTPBP10, EPB41L2, COX10, MRPL46, NUP37, MRPL52, OLFML2A, SH3GL1, DCUN1D5, UTP14A, MTRR, VPS26C, MRPL54,
ZNF800, CDRT15, RGS20, SHROOM3, TCF7, MTIF3, TM9SF1, KDM1A, KRTAP9-9, SOX9, SOS1, ZNF701, CAB39, BLOC1S1, MBD3L1, KRABD5, KDM3A, SEC62, TBL1XR1, NMUR2, MTHFD1, TCFL5, ANGEL2, NCOA4, SPINK6,
ADCY3, NAA38, PARVG, TOMM70, CCP110, IGFBP7, PSG9, TRMT61A, YME1L1, CYB5D1, FLT3LG, OXLD1, ARF1, WBP4, MTSS1, ALAD, PALS2, SIRAL2, B3GNT4

Gene set: NCIH211
Small Cell Lung Cancer cell line (Cancer Dependency Map)
Link: https://depmap.org/portal/cell_line/ACH-000639
